# PHO4

Organism: Saccharomyces cerevisiae
Source: YeastEnrichr library PPI Hubs BioGRID 2018
Set type: interaction partners of the named gene

Genes (166):
ADE13, ADE16, ADE3, APE3, ARO2, ARO4, ASN1, ATG1, BBC1, BCH1, BCY1, BOI1, CCR4, CCT4, CCT8, CDC28, CDC33, CDC73, CHS5, CKA1, CKA2, CRM1, CYC8, DBP2, DBP3,
DHH1, DIG1, EAP1, EFT1, EFT2, FAS1, FUN12, GIS2, GLK1, GLT1, GLY1, GUA1, HEF3, HEK2, HHT1, HOM3, HRB1, HSE1, HSP60, IMD4, INO4, ISW1, KRI1, LSM12, LYS20,
LYS21, MNP1, MPT5, MSN5, MYO5, NAM7, NFS1, NMA1, NOP1, NOP56, NOP58, NSR1, PAB1, PBI2, PCL1, PCL2, PDE2, PHO2, PHO4, PHO80, PHO81, PHO85, PHO92, PSE1, RIO1,
RPA135, RPA34, RPL11A, RPL11B, RPL12A, RPL12B, RPL16A, RPL23A, RPL23B, RPL24A, RPL24B, RPL26A, RPL26B, RPL29, RPL34A, RPL34B, RPL35A, RPL35B, RPL36A, RPL36B, RPL38, RPL43A, RPL43B, RPL5, RPL7A,
RPL7B, RPP1A, RPP2A, RPP2B, RPS12, RPS19A, RPS19B, RPS2, RPS23A, RPS23B, RPS25A, RPS25B, RPS27A, RPS27B, RPS29A, RPS29B, RPS5, RPS7A, RPS7B, RPS9A, RPS9B, RPT1, RPT4, RPT6, RRB1,
RRP5, RSP5, SCH9, SEC23, SES1, SHM2, SIN3, SNF1, SNF2, SOD2, SPT10, SPT15, SRM1, STE11, STE50, SUA7, TAF8, TFA2, TFB2, TMA108, TPK1, TSR1, TUB1, TUB2, TUB3,
URA7, UTP7, VIP1, VPS1, VRP1, XRN1, YCK1, YCL019W, YDR034C-D, YDR210W-B, YDR261W-B, YFL002W-A, YGR161W-B, YMR045C, YMR050C, YNL054W-B
